# Decreased iduronate sulfatase level

Organism: Homo sapiens
Source: Human Phenotype Ontology gene annotations

An decreased level of iduronate-2-sulfatase activity in the blood circulation.

Genes with this phenotype in their diseases (1):
- IDS (iduronate 2-sulfatase): mucopolysaccharidosis type 2 (OMIM:309900, 1/1)

Identifier: HP:0034203
Parent terms: is a Abnormal iduronate sulfatase concentration
